Relations of Homo sapiens RAB33A in curated interaction databases, through Pathway Commons

RAB33A interacts with ALDH4A1 (BioGRID) [PMID 33961781]; ARL6IP1 (IntAct/BioGRID) [PMID 25416956]; ARL8A (BioGRID) [PMID 33961781]; ATG12 (BioGRID) [PMID 33961781]; ATG16L1 (IntAct/BioGRID) [PMID 18448665, 22740627, 32296183, 33961781]; ATG16L2 (BioGRID) [PMID 22082872]; ATG5 (BioGRID) [PMID 22740627, 33961781]; C9orf72 (BioGRID) [PMID 27103069]; CCDC136 (IntAct/BioGRID) [PMID 25416956, 32296183]; CHM (BioGRID) [PMID 33961781]; CHML (BioGRID) [PMID 33961781]; DDX19B (BioGRID) [PMID 33961781]; ERGIC1 (BioGRID) [PMID 33961781]; GDI1 (BioGRID) [PMID 33961781]; GDI2 (BioGRID) [PMID 33961781]; GRPEL1 (BioGRID) [PMID 33961781]; KRT31 (IntAct/BioGRID) [PMID 32296183]; KRT34 (IntAct/BioGRID) [PMID 32296183]; LNX1 (IntAct/BioGRID) [PMID 32296183]; LRP2BP (IntAct/BioGRID) [PMID 32296183]; NRAS (BioGRID) [PMID 30639242]; PSMF1 (IntAct/BioGRID) [PMID 32296183]; RAB19 (BioGRID) [PMID 33961781]; RAB33B (BioGRID) [PMID 33961781]; RABAC1 (IntAct/BioGRID/HPRD) [PMID 16189514, 19060904].
RAB33A interacts with RABGGTA (BioGRID) [PMID 33961781]; RTN3 (IntAct/BioGRID/HPRD) [PMID 16189514]; RTN4 (IntAct/BioGRID/HPRD) [PMID 16189514]; RUFY2 (IntAct/BioGRID) [PMID 32296183]; RUFY3 (IntAct/BioGRID) [PMID 32296183]; SIAH1 (IntAct/BioGRID) [PMID 25416956]; SYT1 (BioGRID) [PMID 22740627]; TMEM39B (BioGRID) [PMID 33961781]; TUBB8 (BioGRID) [PMID 33961781]; TUFM (BioGRID) [PMID 33961781]; XPO5 (BioGRID) [PMID 33961781].